# hsa-miR-3677-3p

Organism: Homo sapiens
Source: DIANA-TarBase v9

Targets supported by HITS-CLIP (33):
AKT1, ASXL2, ATP6V1A, ATRX, EIF4A2, ELP3, ENSG00000267318, FANCI, FBRSL1, FHIP2B, FLNA, GOLGA3, H4C16, HIPK2, MAP4, MRPL20, MSH6, MT-ND5, MYO5B, PLXNB2, PSMD2, RCL1, RPS6KB1, RWDD2B, SETX,
SIPA1L3, SNAI1, SON, TMEM164, TOMM70, TRAF7, YKT6, ZNF32

Targets supported by PAR-CLIP (22):
RAB30, DLD, LIN52, ANKRD42, CSDE1, SIKE1, TSC22D3, FSTL5, FBXW11, ZBTB7B, DMD, CD200R1, CPNE8, ACIN1, U2SURP, GNB1, UTP25, CEP89, KRAS, RNF4, RMND5A, PCBP1
